Organism: Homo sapiens
Source: Harmonizome dataset PFOCR Pathway Figure Associations 2024
Set type: pathway
Association: protein-pathway associations extracted from figures in published literature
Measurement: association by literature curation

Genes (16):
CRB2, DOCK1, EIF4E, EIF4H, HRAS, ILK, PLAT, PLAU, PLAUR, PTEN, RHOA, SMAD3, TRIO, VAV1, VEGFA, XIAP

Gene set: PMC2537559__F5
Alterations in adhesion-mediated signaling and cytoskeleton remodeling in metastatic cancer (Pathway Figure Optical Character Recognition, )
Study: PMC2537559
Link: https://pfocr.wikipathways.org/figures/PMC2537559__F5.html
